# Regulation of Signal Transduction by P53 Class Mediator (GO:1901796)

Organism: Homo sapiens
Source: Enrichr library GO Biological Process 2026
Set type: genes annotated to a Gene Ontology biological process
Resource: http://www.geneontology.org/

Genes (64):
AARS1, AKT1, ATM, AURKA, AURKB, BOP1, CDK5RAP3, CDKN2A, CHD5, CHEK1, CHEK2, COPS3, CSNK2A1, DVL2, DYRK2, EP300, FAM193A, HAPSTR1, HEXIM1, HIPK2, KAT5, KAT6A, KMT5A, MAP2K6, MAPKAPK5,
MDM2, MDM4, MLF1, MLXIPL, MORN3, MTOR, NOP2, NOP53, NUAK1, PAK1IP1, PDCD5, PIP4P1, PLK3, PPP1R15A, PRMT5, RAD54B, RFFL, RNF34, RPF2, RPL11, RPL23, RPL37, RPL5, RPS15, RPS20,
RRS1, SETD9, SGK1, SIRT1, SMARCA4, SMYD2, SOX4, STK11, TAF1, TAF3, TP53RK, URB2, USP2, USP7
